GO term: thioredoxin-disulfide reductase complex
Species: Sus scrofa
Database: Gene Ontology annotations
Description: A protein complex which is capable of thioredoxin-disulfide reductase activity.
Identifier: GO:1902515
Parent terms: is a oxidoreductase complex
Aspect: cellular component
Evidence codes: IEA electronic annotation

Genes annotated directly (1):
- TXNRD1 (thioredoxin reductase 1): part of, IEA
